Organism: Mus musculus
Source: miEAA, miRTarBase mature

microRNAs (5):
mmu-miR-153-3p mmu-miR-19b-3p mmu-miR-297a-5p mmu-miR-301b-3p mmu-miR-340-5p

microRNA set: Cltc
